thyrotropin
Homo sapiens, Harmonizome dataset GAD Gene-Disease Associations

Set type: disease
Association: gene-disease associations curated from genetic association studies
Measurement: genetic association by data aggregation from genome-wide association and other genetic association studies

Genes (32):
- HEMGN (hemogen)
- ANGPTL6 (angiopoietin like 6)
- CADM2 (cell adhesion molecule 2)
- MAP3K7 (mitogen-activated protein kinase kinase kinase 7)
- C1orf54 (chromosome 1 open reading frame 54)
- ANK1 (ankyrin 1)
- MGAT5 (alpha-1,6-mannosylglycoprotein 6-beta-N-acetylglucosaminyltransferase)
- COL15A1 (collagen type XV alpha 1 chain)
- TIFA (TRAF interacting protein with forkhead associated domain)
- TTN (titin)
- LAG3 (lymphocyte activating 3)
- NUDCD1 (NudC domain containing 1)
- SMARCA2 (SWI/SNF related BAF chromatin remodeling complex subunit ATPase 2)
- HSPA4L (heat shock protein family A (Hsp70) member 4 like)
- MED27 (mediator complex subunit 27)
- PDE8B (phosphodiesterase 8B)
- TMEM196 (transmembrane protein 196)
- ENSA (endosulfine alpha)
- PHACTR1 (phosphatase and actin regulator 1)
- TTC21A (tetratricopeptide repeat domain 21A)
- ETV1 (ETS variant transcription factor 1)
- ANGPT1 (angiopoietin 1)
- PYROXD2 (pyridine nucleotide-disulphide oxidoreductase domain 2)
- HACE1 (HECT domain and ankyrin repeat containing E3 ubiquitin protein ligase 1)
- HPS1 (HPS1 biogenesis of lysosomal organelles complex 3 subunit 1)
- DPP10 (dipeptidyl peptidase like 10)
- LUZP2 (leucine zipper protein 2)
- BAZ2B (bromodomain adjacent to zinc finger domain 2B)
- LNX1 (ligand of numb-protein X 1)
- SDK1 (sidekick cell adhesion molecule 1)
- FRY (FRY microtubule binding protein)
- ZDHHC21 (zDHHC palmitoyltransferase 21)
